GO Biological Process Annotations 2025
Organism: Homo sapiens
Source: Harmonizome
curated annotations of genes with biological processes

folic acid-containing compound biosynthetic process: DHFR, DHFR2, FPGS, ST20-MTHFS
  The chemical reactions and pathways resulting in the formation of folic acid and its derivatives. (Gene Ontology, GO_0009396)
regulation of CD40 signaling pathway: SHARPIN, SLAMF1, TNFAIP3, TREM2
  Any process that modulates the frequency, rate or extent of signaling via the CD40 signaling pathway. (Gene Ontology, GO_2000348)
ether biosynthetic process: ALOX5
  The chemical reactions and pathways resulting in the formation of ether. (Gene Ontology, GO_1901503)
regulation of gastric motility: SCO2
regulation of cardiac muscle fiber development: BMP4
  Any process that modulates the frequency, rate or extent of cardiac muscle fiber development. (Gene Ontology, GO_0055018)
spindle disassembly: SPAST, AFG2B, VCP
3'-phosphoadenosine 5'-phosphosulfate transport: SLC35B2, SLC35B3
  The directed movement of 3'-phosphoadenosine 5'-phosphosulfate, a naturally occurring mixed anhydride synthesized from adenosine 5'-phosphosulfate, into, out of or within a cell, or between cells, by means of some agent such as a transporter or pore. (Gene Ontology, GO_0046963)
deoxyribonucleotide metabolic process: DERA, RRM1, RRM2, RRM2B, SAMHD1
  The chemical reactions and pathways involving a deoxyribonucleotide, a compound consisting of deoxyribonucleoside (a base linked to a deoxyribose sugar) esterified with a phosphate group at either the 3' or 5'-hydroxyl group of the sugar. (Gene Ontology, GO_0009262)
regulation of fat cell apoptotic process: SPTLC1
inosine biosynthetic process: ADA, ADA2, MAPDA
  The chemical reactions and pathways resulting in the formation of inosine, hypoxanthine riboside, a nucleoside found free but not in combination in nucleic acids except in the anticodons of some tRNAs. (Gene Ontology, GO_0046103)
ER-dependent peroxisome localization: PEX16
negative regulation of behavior: INS, UCN
  Any process that stops, prevents, or reduces the frequency, rate or extent of behavior, the internally coordinated responses (actions or inactions) of whole living organisms (individuals or groups) to internal or external stimuli. (Gene Ontology, GO_0048521)
lipoxin B4 metabolic process: ALOX12, CYP4F3
  The chemical reactions and pathways involving lipoxin B4. Lipoxin B4 is a C20 hydroxy fatty acid having (5S)-, (14R)- and (15S)-hydroxy groups as well as (6E)- (8Z)-, (10E)- and (12E)-double bonds. (Gene Ontology, GO_2001304)
positive regulation of fear response: GRPR, MEF2C, NPAS2, UCMA
  Any process that activates or increases the frequency, rate or extent of fear response. (Gene Ontology, GO_1903367)
tRNA (guanine-N7)-methylation: METTL1, WDR4
purine nucleobase catabolic process: DPYD, XDH
  The chemical reactions and pathways resulting in the breakdown of purine nucleobases, one of the two classes of nitrogen-containing ring compounds found in DNA and RNA, which include adenine and guanine. (Gene Ontology, GO_0006145)
oocyte development: FIGLA, MEIOC, YTHDC2, ZGLP1, ZP3
  The process whose specific outcome is the progression of an oocyte over time, from initial commitment of the cell to its specific fate, to the fully functional differentiated cell. (Gene Ontology, GO_0048599)
silver ion transport: SLC31A1
positive regulation of heat generation: IL1B, PTGER3, PTGS2, TNF
  Any process that activates or increases the rate or extent of heat generation. (Gene Ontology, GO_0031652)
negative regulation of hypersensitivity: FCGR2B
  Any process that stops, prevents, or reduces the frequency, rate, or extent of hypersensitivity. (Gene Ontology, GO_0002884)
regulation of macrophage proliferation: CSF1R, IL33, IL34, MAPK1, MAPK3, PTK2
regulation of pigment cell differentiation: BLOC1S5, BLOC1S6
  Any process that modulates the frequency, rate or extent of pigmented cell differentiation. (Gene Ontology, GO_0050932)
gamma-aminobutyric acid reuptake: SLC6A1, SLC6A11, SLC6A12, SLC6A13
regulation of aldosterone secretion: AGTR1, AGXT, C1QTNF1, KCNK9
  Any process that modulates the frequency, rate or extent of aldosterone secretion. (Gene Ontology, GO_2000858)
negative regulation of kidney development: BMP4, OSR1
  Any process that decreases the rate, frequency or extent of kidney development. Kidney development is the process whose specific outcome is the progression of the kidney over time, from its formation to the mature structure. The kidney is an organ that filters the blood and excretes the end products of body metabolism in the form of urine. (Gene Ontology, GO_0090185)
regulation of cobalamin metabolic process: CLYBL
pericentric heterochromatin formation: CENPV, HELLS, SIRT6
response to glycoside: ATP1A2, ATP1A3, ATP1A4
  Any process that results in a change in state or activity of a cell or an organism (in terms of movement, secretion, enzyme production, gene expression, etc.) as a result of a glycoside stimulus. (Gene Ontology, GO_1903416)
negative regulation of cell cycle checkpoint: BRD4
  Any process that stops, prevents or reduces the frequency, rate or extent of cell cycle checkpoint. (Gene Ontology, GO_1901977)
GDP-L-fucose salvage: FCSK
